# corticosterone methyloxidase deficiency 1

Organism: Danio rerio
Source: Alliance of Genome Resources disease annotations
Evidence codes: IEA electronic annotation

An adrenal gland disease that is characterized by excessive amounts of sodium released in the urine, along with insufficient release of potassium in the urine, usually beginning in the first few weeks of life.

Associated genes (1):
- cyp11c1 (cytochrome P450, family 11, subfamily C, polypeptide 1): implicated via orthology, IEA based on CYP11B2 (Hsa)

Identifier: DOID:0080626
Synonyms: 18-alpha hydroxylase deficiency; 18-hydroxylase deficiency; 18-oxidase deficiency; Aldosterone deficiency 1; Aldosterone deficiency due to defect in 18-hydroxylase; ALDOSTERONE DEFICIENCY DUE TO DEFECT IN STEROID 18-HYDROXYLASE
Parent terms: is a autosomal recessive disease; is a Hypoaldosteronism
